Relations of Homo sapiens PPP2R5B in curated interaction databases, through Pathway Commons

PPP2R5B interacts with ABRAXAS2 (BioGRID) [PMID 26186194, 28514442]; ACD (BioGRID) [PMID 28514442]; ACE2 (BioGRID) [PMID 36057605]; AGPAT1 (BioGRID) [PMID 33961781]; AHSA1 (BioGRID) [PMID 26693507]; AKR1A1 (BioGRID) [PMID 26186194, 28514442]; ALB (BioGRID) [PMID 15174051]; ALDH3A1 (BioGRID) [PMID 28514442]; ARHGEF2 (IntAct/BioGRID) [PMID 24525234, 33961781]; ARL2BP (BioGRID) [PMID 33961781]; ARMC10 (BioGRID) [PMID 33961781]; ASCC1 (BioGRID) [PMID 26186194, 28514442, 33961781]; ATF6 (BioGRID) [PMID 33961781]; ATF7IP (BioGRID) [PMID 28514442]; AXIN1 (HPRD) [PMID 10698523]; BUB1B (BioGRID) [PMID 23345399]; C18orf21 (BioGRID) [PMID 33961781]; C1orf21 (BioGRID) [PMID 33961781]; CA8 (BioGRID) [PMID 26186194, 28514442]; CCNA2 (BioGRID) [PMID 33961781]; CCNG2 (BioGRID) [PMID 11956189]; CCR1 (BioGRID) [PMID 33961781]; CCT2 (BioGRID) [PMID 33961781]; CDCA2 (BioGRID) [PMID 33961781]; CDK15 (BioGRID) [PMID 28514442, 33961781].
PPP2R5B interacts with CDK7 (BioGRID) [PMID 36042349]; CERS3 (BioGRID) [PMID 33961781]; CFH (BioGRID) [PMID 34943047]; CHEK2 (IntAct/BioGRID/HPRD) [PMID 15380617]; CIDEA (BioGRID) [PMID 26186194, 28514442]; CIR1 (BioGRID) [PMID 33961781]; CRYBG1 (BioGRID) [PMID 33961781]; CYP3A5 (BioGRID) [PMID 28514442]; DDRGK1 (BioGRID) [PMID 32807901]; DDX19B (BioGRID) [PMID 26186194, 28514442]; DDX31 (BioGRID) [PMID 28514442, 33961781]; DKK2 (BioGRID) [PMID 33961781]; DUSP19 (BioGRID) [PMID 27432908]; DZIP1 (IntAct) [PMID 21878643]; EBF2 (BioGRID) [PMID 33961781]; EGFL8 (BioGRID) [PMID 33961781]; EMC4 (BioGRID) [PMID 33961781]; ERGIC2 (BioGRID) [PMID 33961781]; FAM43A (IntAct/BioGRID) [PMID 26186194, 28514442, 33961781]; FCF1 (BioGRID) [PMID 28514442]; FNDC1 (BioGRID) [PMID 33961781]; FNDC5 (BioGRID) [PMID 33961781]; FOXA1 (BioGRID) [PMID 27926873]; FRMD1 (BioGRID) [PMID 28514442]; FUNDC2 (BioGRID) [PMID 33961781].
PPP2R5B interacts with FZR1 (BioGRID) [PMID 33306668]; GAR1 (BioGRID) [PMID 33961781]; GDPD1 (BioGRID) [PMID 26186194, 28514442, 33961781]; GNG8 (BioGRID) [PMID 33961781]; GOT1 (BioGRID) [PMID 33961781]; GPN1 (BioGRID) [PMID 33961781]; GRAMD4 (BioGRID) [PMID 34841685]; GRIN2A (BioGRID) [PMID 33961781]; HCN1 (BioGRID) [PMID 33961781]; HNF4A (BIND) [PMID 14988562]; HSD17B10 (BioGRID) [PMID 26186194, 28514442]; HSPA5 (BioGRID) [PMID 33961781, 36042349]; HSPA8 (BioGRID) [PMID 32687490]; ICE2 (BioGRID) [PMID 26186194, 28514442]; IER3 (IntAct/BioGRID/HPRD) [PMID 16456541]; ITLN2 (BioGRID) [PMID 33961781]; KHDC4 (BioGRID) [PMID 28514442]; KLHL14 (BioGRID) [PMID 33961781]; KLK10 (BioGRID) [PMID 33961781]; KNDC1 (BioGRID) [PMID 33961781]; KSR1 (IntAct) [PMID 24525234]; KYAT1 (BioGRID) [PMID 33961781]; LAMA3 (BioGRID) [PMID 35831314]; LRRC31 (BioGRID) [PMID 33005030]; MAPK1 (BioGRID) [PMID 16456541].
PPP2R5B interacts with MAPK6 (BioGRID) [PMID 28514442]; MATN2 (BioGRID) [PMID 33961781]; MBNL1 (BioGRID) [PMID 33961781]; METTL14 (BioGRID) [PMID 29507755]; METTL3 (BioGRID) [PMID 29507755]; MORF4L1 (BioGRID) [PMID 33961781]; MSL2 (BioGRID) [PMID 28514442]; MTCL3 (BioGRID) [PMID 33961781]; MVB12A (BioGRID) [PMID 33961781]; NHSL1 (BioGRID) [PMID 33961781]; NRSN1 (BioGRID) [PMID 33961781]; OR2A4 (BioGRID) [PMID 33961781]; OSBPL3 (BioGRID) [PMID 33961781]; P2RX6 (BioGRID) [PMID 33961781]; PAN2 (BioGRID) [PMID 23398456]; PDE4DIP (BioGRID) [PMID 28514442, 33961781]; PDE6D (BioGRID) [PMID 33961781]; PHF11 (BioGRID) [PMID 33961781]; PIGT (BioGRID) [PMID 33961781]; PIM1 (BioGRID) [PMID 17297438]; PINK1 (BioGRID) [PMID 33961781]; PLK2 (BioGRID) [PMID 26186194]; PLSCR4 (BioGRID) [PMID 26186194, 28514442]; PMAIP1 (BioGRID) [PMID 32913203]; PPP2CA (IntAct/BioGRID/HPRD) [PMID 7592815, 8703017, 16456541, 18782753, 22379092, 27880917 and 3 more].
PPP2R5B interacts with PPP2CB (BioGRID) [PMID 33961781]; PPP2R1A (IntAct/BioGRID) [PMID 18782753, 32296183, 33961781]; PPP2R1B (BioGRID) [PMID 8703017, 33961781]; PPP2R2B (BioGRID) [PMID 33961781]; PPP2R5A (BioGRID/HPRD) [PMID 8703017, 33961781]; PPP2R5C (BioGRID/HPRD) [PMID 8703017, 33961781]; PPP2R5D (HPRD) [PMID 8703017]; PPP2R5E (HPRD) [PMID 8703017]; PRKN (BioGRID) [PMID 35256949, 35509820]; PSMA6 (BioGRID) [PMID 35831314]; PSMB8 (BioGRID) [PMID 35831314]; PTDSS1 (BioGRID) [PMID 33961781]; PTPA (HPRD) [PMID 8703017]; RAD51AP1 (BioGRID) [PMID 26186194]; RBM24 (BioGRID) [PMID 26186194, 28514442]; RELN (BioGRID) [PMID 33961781]; RHBDD1 (BioGRID) [PMID 33961781]; RIPPLY3 (BioGRID) [PMID 33961781]; RNF115 (BioGRID) [PMID 33961781]; SARAF (BioGRID) [PMID 33961781]; SAV1 (BioGRID) [PMID 33961781]; SCGB1D1 (BioGRID) [PMID 33961781]; SFXN4 (BioGRID) [PMID 33961781]; SGO1 (BioGRID/HPRD) [PMID 16541024, 33961781]; SLC25A6 (BioGRID) [PMID 33961781].
PPP2R5B interacts with SMIM8 (BioGRID) [PMID 33961781]; SNX27 (BioGRID) [PMID 28514442, 33961781]; SRRT (BioGRID) [PMID 33961781]; SSBP2 (BioGRID) [PMID 33961781]; SSUH2 (BioGRID) [PMID 33961781]; ST6GALNAC6 (BioGRID) [PMID 33961781]; STAMBP (BioGRID) [PMID 28514442]; STK3 (BioGRID) [PMID 33961781]; STK4 (BioGRID) [PMID 33961781]; STX17 (BioGRID) [PMID 33961781]; SUSD3 (BioGRID) [PMID 26186194, 28514442, 33961781]; TBC1D22B (BioGRID) [PMID 28514442]; TET2 (BioGRID) [PMID 29735542]; TIGAR (BioGRID) [PMID 33961781]; TP53 (BioGRID) [PMID 32807901]; TRIM67 (BioGRID) [PMID 36215168]; UBE2M (BioGRID) [PMID 28581483]; UBE2O (BioGRID) [PMID 36273042]; UBE2U (BioGRID) [PMID 33961781]; UFL1 (BioGRID) [PMID 32807901]; UGT1A10 (BioGRID) [PMID 26186194]; UPK1A (BioGRID) [PMID 33961781]; UPP1 (BioGRID) [PMID 33961781]; USP14 (BioGRID) [PMID 31901637]; USP15 (BioGRID) [PMID 33961781].
PPP2R5B interacts with USP19 (BioGRID) [PMID 33961781]; VRK3 (BioGRID) [PMID 28927264]; WNT3A (IntAct/BioGRID) [PMID 26186194, 28514442, 33961781]; YWHAQ (BioGRID) [PMID 33961781]; ZFPL1 (BioGRID) [PMID 33961781]; ZNF354C (BioGRID) [PMID 28514442]; ZRANB1 (BioGRID) [PMID 35944360]; ZSCAN20 (BioGRID) [PMID 26186194, 28514442].